# WhiB1 iModulon

Organism: Mycobacterium tuberculosis H37Rv
Source: iModulonDB, dataset modulome
Method: independent component analysis of an RNA expression compendium
Expression variance explained: 2.10%

Member genes:
- rplJ (Rv0651): 50S ribosomal protein L10 [Translation, ribosomal structure and biogenesis]
- rplL (Rv0652): 50S ribosomal protein L7/L12 [Translation, ribosomal structure and biogenesis]
- rpoB (Rv0667): DNA-directed RNA polymerase subunit beta [Transcription]
- rpoC (Rv0668): DNA-directed RNA polymerase subunit beta' [Transcription]
- rpsJ (Rv0700): 30S ribosomal protein S10 [Translation, ribosomal structure and biogenesis]
- rplC (Rv0701): 50S ribosomal protein L3 [Translation, ribosomal structure and biogenesis]
- rplD (Rv0702): 50S ribosomal protein L4 [Translation, ribosomal structure and biogenesis]
- rplW (Rv0703): 50S ribosomal protein L23 [Translation, ribosomal structure and biogenesis]
- rplB (Rv0704): 50S ribosomal protein L2 [Translation, ribosomal structure and biogenesis]
- rpsS (Rv0705): 30S ribosomal protein S19 [Translation, ribosomal structure and biogenesis]
- rplV (Rv0706): 50S ribosomal protein L22 [Translation, ribosomal structure and biogenesis]
- rpsC (Rv0707): 30S ribosomal protein S3 [Translation, ribosomal structure and biogenesis]
- rplP (Rv0708): 50S ribosomal protein L16 [Translation, ribosomal structure and biogenesis]
- rpmC (Rv0709): 50S ribosomal protein L29 [Translation, ribosomal structure and biogenesis]
- rpsQ (Rv0710): 30S ribosomal protein S17 [Translation, ribosomal structure and biogenesis]
- rplN (Rv0714): 50S ribosomal protein L14 [Translation, ribosomal structure and biogenesis]
- rplX (Rv0715): 50S ribosomal protein L24 [Translation, ribosomal structure and biogenesis]
- rplE (Rv0716): 50S ribosomal protein L5 [Translation, ribosomal structure and biogenesis]
- rpsN1 (Rv0717): 30S ribosomal protein S14 [Translation, ribosomal structure and biogenesis]
- rpsH (Rv0718): 30S ribosomal protein S8 [Translation, ribosomal structure and biogenesis]
- rplF (Rv0719): 50S ribosomal protein L6 [Translation, ribosomal structure and biogenesis]
- rplR (Rv0720): 50S ribosomal protein L18 [Translation, ribosomal structure and biogenesis]
- rpsE (Rv0721): 30S ribosomal protein S5 [Translation, ribosomal structure and biogenesis]
- rpmD (Rv0722): 50S ribosomal protein L30 [Translation, ribosomal structure and biogenesis]
- rplO (Rv0723): 50S ribosomal protein L15 [Translation, ribosomal structure and biogenesis]
- rplQ (Rv3456c): 50S ribosomal protein L17 [Translation, ribosomal structure and biogenesis]
- rpoA (Rv3457c): DNA-directed RNA polymerase subunit alpha [Transcription]
- rpsD (Rv3458c): 30S ribosomal protein S4 [Translation, ribosomal structure and biogenesis]
- rpsK (Rv3459c): 30S ribosomal protein S11 [Translation, ribosomal structure and biogenesis]
- rpsM (Rv3460c): 30S ribosomal protein S13 [Translation, ribosomal structure and biogenesis]
- Rv3920c: hypothetical protein [Function unknown]
- Rv3921c: membrane protein insertase YidC [Intracellular trafficking, secretion, and vesicular transport]

Regulator: whiB1
Function: Transcription repressor that is redox responsive, found to be nitric oxide sensitive
Category: Redox
Overlap with the known regulon: precision 42%, recall 59%
